Relations of Homo sapiens RGS11 in curated interaction databases, through Pathway Commons

RGS11 interacts with AARSD1 (IntAct) [PMID 25036637]; ADRB2 (BioGRID) [PMID 24561123]; CACYBP (IntAct) [PMID 25036637]; CDC37 (IntAct) [PMID 22939624, 25036637]; EP300 (BioGRID) [PMID 33742100]; ESR1 (BioGRID) [PMID 23403292]; FKBP5 (IntAct) [PMID 25036637]; FZR1 (BioGRID) [PMID 33306668]; GNB5 (BioGRID/HPRD) [PMID 9789084, 10339615, 12606627]; H1-2 (IntAct/BioGRID) [PMID 30021884]; HSP90AA1 (BioGRID) [PMID 22939624]; HSP90AB1 (IntAct) [PMID 22939624]; NUDCD3 (IntAct) [PMID 25036637]; PSMD2 (IntAct) [PMID 25036637]; PTGES3L-AARSD1 (IntAct) [PMID 25036637]; RBX1 (BioGRID) [PMID 30349055]; SNTA1 (IntAct/BioGRID) [PMID 18468998]; SUGT1 (IntAct) [PMID 25036637].